glyoxylate catabolic process
Rattus norvegicus, Gene Ontology annotations

The chemical reactions and pathways resulting in the breakdown of glyoxylate, the anion of glyoxylic acid, HOC-COOH.

Identifier: GO:0009436
Synonyms: glyoxylate breakdown; glyoxylate catabolism; glyoxylate degradation
Parent terms: is a aldehyde catabolic process; is a glyoxylate metabolic process; is a monocarboxylic acid catabolic process
Aspect: biological process
Evidence codes: IBA biological aspect of ancestor; IEA electronic annotation; ISO sequence orthology

Genes annotated directly (3):
- Agxt (alanine--glyoxylate aminotransferase): involved in, IBA; ISO
- Agxt2 (alanine-glyoxylate aminotransferase 2): involved in, IBA; IEA; ISO
- Hoga1 (4-hydroxy-2-oxoglutarate aldolase 1): involved in, IEA; ISO
